Organism: Drosophila melanogaster
Source: Gene Ontology annotations
Aspect: biological process
Evidence codes: IGI genetic interaction; IMP mutant phenotype

Genes annotated directly (5):
- Gr32a (Gustatory receptor 32a): involved in, IGI with Gr66a, Gr59c PMID:29133786; IGI with Gr66a, Gr22e PMID:29133786; IMP PMID:29133786
- Gr33a (Gustatory receptor 33a): involved in, IGI with Gr66a, Gr32a PMID:29133786; IMP PMID:29133786
- Gr47a (Gustatory receptor 47a): involved in, IMP PMID:26187906
- Gr59c (Gustatory receptor 59c): involved in, IMP PMID:21262465; IGI with Gr66a, Gr32a PMID:29133786; IMP PMID:29133786
- Gr66a (Gustatory receptor 66a): involved in, IGI with Gr59c, Gr32a PMID:29133786; IGI with Gr32a, Gr22e PMID:29133786; IMP PMID:29133786

Further genes annotated to more specific terms (3):
Ir7a norpA TrpA1

GO term: sensory perception of bitter taste
The series of events required to receive a bitter taste stimulus, convert it to a molecular signal, and recognize and characterize the signal. This is a neurological process.
Identifier: GO:0050913
Synonyms: bitter taste perception
Parent terms: is a sensory perception of taste
Child terms with annotated genes: detection of chemical stimulus involved in sensory perception of bitter taste (6)
